Disease: autosomal recessive nonsyndromic deafness 91
Species: Danio rerio
Database: Alliance of Genome Resources disease annotations
Description: An autosomal recessive nonsyndromic deafness that has material basis in mutation in the SERPINB6 gene on chromosome 6p25.
Identifier: DOID:0110536
Synonyms: autosomal recessive deafness 91; autosomal recessive nonsyndromic hearing loss 91; DFNB91; SERPINB6 autosomal recessive nonsyndromic deafness; SERPINB6-RELATED CONDITION
Parent terms: is a autosomal recessive nonsyndromic deafness
Evidence codes: IEA electronic annotation

Associated genes (4):
- zgc:173729 (zgc:173729): implicated via orthology, IEA based on SERPINB6 (Hsa)
- serpinb14 (serpin peptidase inhibitor, clade B (ovalbumin), member 14): implicated via orthology, IEA based on SERPINB6 (Hsa)
- serpinb1l1 (serpin peptidase inhibitor, clade B (ovalbumin), member 1, like 1): implicated via orthology, IEA based on SERPINB6 (Hsa)
- serpinb1l3 (serpin peptidase inhibitor, clade B (ovalbumin), member 1, like 3): implicated via orthology, IEA based on SERPINB6 (Hsa)
